Cell type: Lymphoid cell, Bone marrow
Species: Mus musculus
Database: CellMarker 2.0
Cell Ontology: CL:0001065
Papers: Mapping Distinct Bone Marrow Niche Populations and Their Differentiation Paths. Cell reports 2019 (PMID 31291568)
Tissue: Bone marrow
Condition: normal

Marker genes (2):
- Cd19 (CD19 antigen): experiment (PMID 31291568)
- Cd79a (CD79A antigen (immunoglobulin-associated alpha)): experiment (PMID 31291568)
